Organism: Homo sapiens
Source: Probes & Drugs

Targets (4):
- TGM1 (transglutaminase 1): biochemical pActivity 5.17
- TGM2 (transglutaminase 2): biochemical pActivity 7.09
- F13A1 (coagulation factor XIII A chain): covalent; biochemical pActivity 6.42
- TGM3 (transglutaminase 3): covalent

Compound: PD139606
